# Ttf2 (transcription termination factor, RNA polymerase II)

Organism: Mus musculus
Source: TFLink, small- and large-scale evidence

Targets (2):
Tpo Tg
